Organism: Homo sapiens
Source: ChEA3 tissue library, endocrine glands
Content: genes co-expressed with the factor in samples of this tissue

Co-expressed genes (300):
RP13-650G11.1, SEPTIN14P21, AC018512.1, RP5-892F13.2, SAPCD2P4, RP11-291H24.1, SIGLEC20P, PPP1R26P3, AL445183.1, RP11-329N22.2, OR6C2, AC114814.2, CNN2P11, HAUS8P1, OR7G15P, OR8K4P, RP11-1360M22.10, RP11-162D9.1, RP11-515C16.7, RP11-593F5.1, SRD5A1P1, SSX19P, OR5L2, MRPS16P1, IGLVIV-53,
PPP1R1AP2, OR10AK1P, MTND1P30, OR6U2P, RP11-535I24.2, AC007064.29, RP11-569H17.1, RP11-681H10.1, AC140725.7, NF1P3, CSF2RBP1, RP11-1072C15.7, SNRPEP10, MOB1AP2, RP11-10F11.3, ELOCP30, RP11-180I4.1, RP11-12D5.6, OR51F1, NDUFA5P1, RP11-315O8.1, GS1-466O4.3, RP11-21C4.4, JCHAINP1, GARS1P1,
RP6-204F4.2, MTND4P18, RP11-292K15.1, MTND6P17, EIF4A3P1, ARAFP2, DEFB108A, BRK1P2, CHEK2P3, PRR20FP, RAB28P1, RP1-81D8.6, KRTAP19-9P, RP11-370P15.1, RP11-432M8.7, YRDCP3, RP11-314A15.3, UBE2Q2P9, OR4A15, RP3-491M17.1, RP11-80N2.2, AC027124.3, AC062016.1, AL591704.7, AP000351.1,
RBMY2OP, RP11-265D19.8, RP11-321E2.12, RP11-450H5.4, WI2-88277B6.1, RP1-81D8.5, RP4-753D5.3, RP11-286H14.2, RP11-131J4.12, RP11-347H15.6, AC008984.5, CTC-461H2.3, DEFA11P, FABP12P1, IGHVII-65-1, KRTAP9-3, PTP4A1P5, RBMY1A3P, RP11-499P1.1, RP11-587P21.1, RP11-5K16.3, RP11-670N15.2, RP11-672A2.7, RP11-864G5.8, RP13-324D24.1,
SEPTIN14P17, SLC2AXP1, TUBBP11, XXBAC-BPG13B8.11, AC007274.2, AC008746.9, AC009237.13, AC009494.3, AC013269.5, AC018892.8, AC097499.2, AL591704.9, CDY12P, CDY13P, CDY14P, CDY23P, CHEK2P4, CUX2P1, DEFB117, FAM8A5P, GS1-115M3.4, H2ACP1, HNRNPDP2, MTND3P24, MTND5P34,
MTND6P10, OR10T2, OR52E2, RP11-213L8.1, RP11-25L5.2, RP11-421H10.2, RP11-428G5.6, RP11-434J24.3, RP11-450H5.3, RP11-485B17.3, RP11-512G4.1, RP11-529A4.10, RP11-776A13.4, RP11-993B23.1, RPL7AP13, RPS28P1, WI2-2221J1.1, ENPP7P13, ABC12-47043100G14.2, ABC8-43014700C16.1, ABHD17AP7, AC005042.1, AC005626.3, AC005794.1, AC006070.12,
AC006133.3, AC006160.8, AC006328.1, AC006335.10, AC006335.6, AC006366.3, AC006390.4, AC006445.1, AC006499.9, AC006989.2, AC007115.3, AC007322.1, AC007322.5, AC007322.7, AC007742.3, AC007967.2, AC007967.4, AC008622.1, AC008641.1, AC008834.2, AC009121.1, LINC03052, AC009491.2, AC009892.2, AC009947.2,
AC009963.4, AC009969.1, AC010086.5, AC010141.6, AC010141.8, AC010154.2, AC010492.4, AC010518.2, AC010518.3, AC011380.1, AC012005.2, AC012306.2, AC012363.1, AC015818.6, AC016734.1, AC017019.1, AC018902.1, AC022210.1, AC026449.1, AC055866.1, AC063956.1, AC063956.2, AC069499.1, AC073130.2, AC078974.2,
AC087499.8, AC087651.1, AC087651.2, AC091304.1, AC092601.1, AC092628.3, AC097463.2, AC098784.1, AC103563.6, AC104581.1, AC105009.1, AC114755.2, AC126407.1, AC127391.3, AC133104.2, AC137675.1, AF196972.10, AF228730.5, AF254982.2, AL049872.1, AL133475.1, AL135842.1, AL138751.1, AL158839.1, AL162426.1,
AL353997.11, AL356135.1, AL645922.1, AP000457.2, AP000567.27, AP001506.1, AP001888.1, AP006294.2, BPY2, BPY2B, BPY2C, BPY2DP, BTG4P1, BX682235.1, CCND3P2, CDRT15P2, CDY10P, CDY15P, CDY17P, CDY18P, CDY19P, CDY1B, CDY20P, CDY22P, CDY2B,
CDY3P, CDY5P, CDY8P, CDY9P, CH17-184J24.2, CH17-184J24.3, CH17-184J24.4, CH17-184J24.5, CH17-220P3.1, CH17-220P3.2, CH17-220P3.3, CH17-223I5.10, CH17-223I5.7, COL11A2P1, COX5BP8, CR753845.1, CR759815.1, CR847794.1, CRIP1P1, CRYGGP, CST12P, CST2P1, CST9LP1, CT476828.1, CT476828.10,
CT476828.12, CT476828.13, CT476828.14, CT476828.15, CT476828.16, CT476828.17, CT476828.18, CT476828.19, CT476828.2, CT476828.23, CT476828.24, CT476828.25, CT476828.3, CT476828.4, CT476828.6, CT476828.7, CT476828.8, CT476828.9, CT47A10, CT47A2, CT47A3, CT47A4, CT47A5, CT47A8, CT47A9

Transcription factor: GSX1 (GS homeobox 1)
